palmoplantar keratoderma and woolly hair
Danio rerio, Alliance of Genome Resources disease annotations

A nonepidermolytic palmoplantar keratoderma characterized by striate palmoplantar keratoderma, sparse and woolly hair, leukonychia, and the absence of cardiomyopathy symptoms or findings on echocardiography and electrocardiogram that has material basis in homozygous mutation in the KANK2 gene on chromosome 19p13.2.

Identifier: DOID:0070554
Synonyms: keratoderma with woolly hair type IV; PPKWH; SFWHS; Skin Fragility-Woolly Hair Syndrome; woolly hair-palmoplantar keratoderma syndrome type 4
Parent terms: is a nonepidermolytic palmoplantar keratoderma; is a autosomal recessive disease; is a familial woolly hair syndrome
Child terms with annotated genes: Carvajal syndrome (2)
Evidence codes: IEA electronic annotation

Associated genes (1):
- kank2 (KN motif and ankyrin repeat domains 2): implicated via orthology, IEA based on KANK2 (Hsa)

Further genes annotated to more specific terms (2):
- dspa (desmoplakin a)
- dspb (desmoplakin b)
